Relations of Homo sapiens PAWR in curated interaction databases, through Pathway Commons

PAWR interacts with AATF (BioGRID/HPRD) [PMID 14627703]; ABCF1 (BioGRID) [PMID 35831314]; ACTB (BioGRID) [PMID 34079125]; AHCY (IntAct/BioGRID) [PMID 28877994, 35831314]; APEH (BioGRID) [PMID 22863883]; APEX1 (BioGRID) [PMID 28986522]; ATP5F1C (IntAct/HPRD) [PMID 16169070]; ATP6V1C1 (BioGRID) [PMID 22863883]; BAP1 (BioGRID) [PMID 35446349]; BICD2 (BioGRID) [PMID 28718761]; BMI1 (IntAct/BioGRID) [PMID 34316702]; BTF3 (BioGRID) [PMID 33644029]; BTRC (BioGRID) [PMID 36199071]; CAND1 (BioGRID) [PMID 22863883]; CAPZA2 (BioGRID) [PMID 35831314]; CARS1 (BioGRID) [PMID 22863883]; CCDC8 (BioGRID) [PMID 24711643]; CCNF (BioGRID) [PMID 33729478, 36114006]; CENPT (BIND) [PMID 15604093]; CEP128 (IntAct/BioGRID) [PMID 26638075]; CEP135 (IntAct) [PMID 35709258]; CEP290 (IntAct/BioGRID) [PMID 26638075]; CFTR (IntAct/BioGRID) [PMID 26618866, 29924966, 36012204]; CNDP2 (BioGRID) [PMID 35831314]; CTDP1 (IntAct/BioGRID) [PMID 31240132].
PAWR interacts with CTTN (IntAct) [PMID 28877994]; DAPK3 (IntAct/BioGRID/HPRD) [PMID 12917339, 15001356]; DDOST (BioGRID) [PMID 35271311]; DDX39A (BioGRID) [PMID 26344197]; DDX39B (BioGRID) [PMID 27684187]; DET1 (BioGRID) [PMID 37689310]; DIABLO (IntAct) [PMID 18660514]; DRD2 (BIND/BioGRID) [PMID 16051151]; DYNC1LI1 (BioGRID) [PMID 28718761, 35831314]; DYRK1A (BioGRID) [PMID 30979931]; E2F1 (IntAct) [PMID 18660514]; EED (BioGRID) [PMID 24457600]; ERC1 (BioGRID) [PMID 35831314]; EXOSC2 (BioGRID) [PMID 35831314]; FAF1 (BioGRID) [PMID 35704671]; FBXO25 (BioGRID) [PMID 20473970]; FBXO45 (BioGRID) [PMID 24992930, 28625975]; FGD5 (BioGRID) [PMID 33762435]; G3BP1 (BioGRID) [PMID 26777405]; GOLGA6L2 (BioGRID) [PMID 33961781]; GRB2 (IntAct) [PMID 12577067]; H3-3A (BioGRID) [PMID 22863883]; H3-3B (BioGRID) [PMID 22863883]; HDAC6 (BioGRID) [PMID 26643866, 35676659]; HDLBP (BioGRID) [PMID 36244648].
PAWR interacts with HMG20A (IntAct/BioGRID) [PMID 26496610, 28514442, 33961781]; HNF4A (BIND) [PMID 14988562]; HNRNPC (BioGRID) [PMID 35831314]; HNRNPH1 (BioGRID) [PMID 26760575]; HSPA1A (BioGRID) [PMID 32687490]; HSPA1B (BioGRID) [PMID 32687490]; HSPA4 (BioGRID) [PMID 35831314]; HSPA5 (IntAct/BioGRID/HPRD) [PMID 19632185]; HSPA7 (BioGRID) [PMID 32687490]; HTR1A (BioGRID) [PMID 35199941]; IDE (BioGRID) [PMID 22863883]; IFI30 (BioGRID) [PMID 35831314]; IKBIP (IntAct/BioGRID) [PMID 28514442]; IPO5 (BioGRID) [PMID 35831314]; JMJD6 (BioGRID) [PMID 22863883]; KRAS (BioGRID) [PMID 27684187]; KRT19 (BioGRID) [PMID 34079125]; LUZP4 (BioGRID) [PMID 25662211]; MAB21L2 (IntAct/BioGRID) [PMID 30833792]; MAP1LC3B (BioGRID) [PMID 33545068]; MIA2 (BioGRID) [PMID 33961781]; MYC (BioGRID) [PMID 35013218]; MYH9 (IntAct/BioGRID) [PMID 26496610]; MYO10 (BioGRID) [PMID 36861887]; NAPA (IntAct) [PMID 28877994].
PAWR interacts with NAPG (IntAct) [PMID 28877994]; NIBAN2 (BioGRID) [PMID 22863883]; NUCKS1 (BioGRID) [PMID 35831314]; OGA (BioGRID) [PMID 35831314]; PAN2 (BioGRID) [PMID 23398456]; PDXDC1 (BioGRID) [PMID 35831314]; PHGDH (IntAct) [PMID 28877994]; PKM (BioGRID) [PMID 35271311]; PLEKHA4 (BioGRID) [PMID 31091453]; PLEKHA7 (IntAct) [PMID 28877994]; PML (HPRD) [PMID 12717420]; PPA2 (BioGRID) [PMID 35831314]; PPM1G (BioGRID) [PMID 22863883]; PPP1CA (BioGRID) [PMID 35831314]; PPP3CA (BioGRID) [PMID 35831314]; PRKCI (BIND) [PMID 8797824]; PRKCZ (BIND/BioGRID/HPRD) [PMID 8797824, 11755531]; PSME1 (BioGRID) [PMID 35831314]; PSME4 (BioGRID) [PMID 35831314]; RAF1 (BioGRID) [PMID 36244648]; RAMP2 (HPRD) [PMID 16229834]; RANBP9 (BioGRID) [PMID 35833506]; RDX (BioGRID) [PMID 35831314]; RNF38 (BioGRID) [PMID 35568845]; RNF6 (BioGRID) [PMID 27684187].
PAWR interacts with RPA1 (BioGRID) [PMID 27830973]; RPN1 (IntAct) [PMID 28877994]; RPRD1B (IntAct) [PMID 28877994]; RPSA (IntAct) [PMID 28877994]; RRAS2 (IntAct/HPRD) [PMID 16169070]; RRBP1 (IntAct) [PMID 28877994]; RSPRY1 (IntAct) [PMID 28877994]; SAFB (IntAct) [PMID 28877994]; SCOC (IntAct/BioGRID) [PMID 28514442, 33961781]; SDC4 (IntAct) [PMID 28877994]; SDHA (BioGRID) [PMID 33961781]; SEC13 (IntAct) [PMID 28877994]; SEC23A (IntAct) [PMID 28877994]; SEC23B (IntAct) [PMID 28877994]; SEC24C (IntAct) [PMID 28877994]; SEH1L (IntAct) [PMID 28877994]; SEMA7A (IntAct) [PMID 28877994]; SEPHS1 (IntAct) [PMID 28877994]; SEPTIN2 (IntAct) [PMID 28877994]; SEPTIN7 (IntAct) [PMID 28877994]; SEPTIN9 (BioGRID) [PMID 35831314]; SERPINH1 (IntAct) [PMID 28877994]; SET (IntAct) [PMID 28877994]; SETD1A (IntAct) [PMID 28877994]; SF1 (IntAct) [PMID 28877994].
PAWR interacts with SFPQ (IntAct/BioGRID) [PMID 27830973, 28877994]; SGF29 (IntAct) [PMID 28877994]; SGTA (IntAct) [PMID 28877994]; SH3GL1 (IntAct) [PMID 28877994]; SH3KBP1 (IntAct) [PMID 28877994]; SHKBP1 (IntAct) [PMID 28877994]; SHMT1 (BioGRID) [PMID 22863883]; SHMT2 (BioGRID) [PMID 22863883]; SIPA1L3 (IntAct) [PMID 28877994]; SLBP (IntAct) [PMID 28877994]; SLC25A41 (IntAct/BioGRID) [PMID 28514442, 33961781]; SLC5A1 (BioGRID) [PMID 15090548]; SLC5A7 (BioGRID/HPRD) [PMID 15090548]; SMN1 (IntAct) [PMID 28877994]; SMN2 (IntAct) [PMID 28877994]; SMTN (IntAct) [PMID 28877994]; SMURF2 (BioGRID) [PMID 33961781]; SNRNP70 (IntAct) [PMID 28877994]; SNW1 (IntAct) [PMID 28877994]; SNX2 (BioGRID) [PMID 22863883]; SNX6 (BioGRID) [PMID 22863883]; SNX9 (IntAct) [PMID 28877994]; SORBS1 (IntAct) [PMID 28877994]; SORBS2 (IntAct) [PMID 28877994]; SPINT1 (IntAct) [PMID 28877994].
PAWR interacts with SPSB1 (IntAct/BioGRID) [PMID 20561531]; SPSB2 (IntAct/BioGRID) [PMID 20561531, 33961781]; SPSB4 (IntAct/BioGRID) [PMID 20561531, 33961781]; SPTAN1 (IntAct) [PMID 28877994]; SPTBN1 (IntAct) [PMID 28877994]; SQSTM1 (IntAct/BioGRID) [PMID 11755531, 28877994]; SRC (IntAct) [PMID 28877994]; SRRM2 (IntAct) [PMID 28877994]; SRRT (IntAct) [PMID 28877994]; SSH3 (BioGRID) [PMID 35831314]; SSR1 (IntAct) [PMID 28877994]; STAT1 (BioGRID) [PMID 22863883]; STOML2 (IntAct) [PMID 28877994]; STON2 (IntAct) [PMID 28877994]; THAP1 (BioGRID/HPRD) [PMID 12717420]; TNF (BioGRID) [PMID 27545878]; TOM1 (BioGRID) [PMID 35831314]; TOP1 (HPRD) [PMID 19632185]; TRIM21 (BioGRID) [PMID 27830973]; TXN (BioGRID) [PMID 35831314]; TXNL1 (BioGRID) [PMID 35831314]; UBE2O (BioGRID) [PMID 36273042]; VIM (IntAct/DIP) [PMID 25218743]; VIRMA (BioGRID) [PMID 29507755]; VPS29 (BioGRID) [PMID 22863883].
PAWR interacts with VPS35 (BioGRID) [PMID 35831314]; WT1 (BioGRID/HPRD) [PMID 8943350]; YWHAE (BioGRID) [PMID 23472066]; ZBTB18 (IntAct) [PMID 35800763]; ZNF460 (BioGRID) [PMID 33961781]; ZRANB1 (BioGRID) [PMID 35944360].
PAWR is in a complex with BACE1 (CORUM) [PMID 15671026].